# TG(15:0/20:3n6/22:2(13Z,16Z))

Organism: Homo sapiens
Source: Harmonizome dataset HMDB Metabolites of Enzymes
Set type: metabolite
Association: protein-metabolite associations by manual literature curation
Measurement: association by literature curation

Genes (34):
APOA1, APOA4, APOA5, APOB, APOC3, APOE, CD36, CEL, CES1, CETP, CPT1A, CPT1B, CPT2, DGAT1, DGAT2, LIPA, LIPC, LIPE, LIPF, LIPG, LPL, MGLL, MOGAT1, MOGAT2, MOGAT3,
MTTP, P4HB, PLB1, PNLIP, PNLIPRP1, PNLIPRP2, PNPLA3, PNPLA4, SLC27A1

Link: http://www.hmdb.ca/metabolites/HMDB43501
